Organism: Homo sapiens
Source: DisGeNET, all sources
Class: Disease or Syndrome

Score 0.3 or more (1):
PKLR

Score below 0.1, mostly text-mined (9):
- HK1 (hexokinase 1)
- CR1 (complement C3b/C4b receptor 1 (Knops blood group))
- G6PD (glucose-6-phosphate dehydrogenase)
- GBA1 (glucosylceramidase beta 1)
- LPA (lipoprotein(a))
- MTHFR (methylenetetrahydrofolate reductase)
- NTRK1 (neurotrophic receptor tyrosine kinase 1)
- SLC2A1 (solute carrier family 2 member 1)
- HAMP (hepcidin antimicrobial peptide)

Disease: Deficiency of pyruvate kinase
UMLS: C0340968
